Phenotype: Putaminal eye sign
Species: Homo sapiens
Database: Human Phenotype Ontology gene annotations
Description: An imaging anomly of the putamen that is thought to be pathognomic for MEGDEL syndrome (3-MethylGlutaconic aciduria, Deafness, Encephalopathy, Leigh-like syndrome MIM #614739). In stage 1 of the disease, T2 signal changes of the pallidum are present. In stage 2, swelling of the putamen and caudate nucleus is seen. The dorsal putamen contains an eye that shows no signal alteration and (thus) seems to be spared during this stage of the disease. It later increases, reflecting progressive putaminal involvement. Sparing of the mid dorsal putamen (showing normal signal surrounded by T2 hyperintense signal) is referred to as the putaminal eye.
Identifier: HP:6001454
Parent terms: is a Abnormal putamen morphology

Genes with this phenotype in their diseases (1):
- SERAC1 (serine active site containing 1): 3-methylglutaconic aciduria with deafness, encephalopathy, and Leigh-like syndrome (OMIM:614739, 30/30)
